Gene list: GOBP_CELLULAR_RESPONSE_TO_LIGHT_STIMULUS
Species: Mus musculus
Database: MSigDB 2026.2.Mm, GO biological process
Description: cellular response to light stimulus
Exact source: GO:0071482

Members (123):
- Actr5 (ARP5 actin-related protein 5)
- Aipl1 (aryl hydrocarbon receptor-interacting protein-like 1)
- Akt2 (Akt serine/threonine kinase 2)
- Aqp1 (aquaporin 1)
- Arr3 (arrestin 3, retinal)
- Atr (ataxia telangiectasia and Rad3 related)
- Aurkb (aurora kinase B)
- Bak1 (BCL2-antagonist/killer 1)
- Bax (BCL2-associated X protein)
- Bmf (BCL2 modifying factor)
- Casp9 (caspase 9)
- Cdkn1a (cyclin dependent kinase inhibitor 1A)
- Cers1 (ceramide synthase 1)
- Cops9 (COP9 signalosome subunit 9)
- Crb1 (crumbs family member 1, photoreceptor morphogenesis associated)
- Crebbp (CREB binding protein)
- Crip1 (cysteine-rich protein 1)
- Cul4a (cullin 4A)
- Cul4b (cullin 4B)
- Ddb1 (damage specific DNA binding protein 1)
- Ddb2 (damage specific DNA binding protein 2)
- Ddias (DNA damage-induced apoptosis suppressor)
- Dhx36 (DEAH-box helicase 36)
- Dsg1a (desmoglein 1 alpha)
- Dsg1b (desmoglein 1 beta)
- Dsg1c (desmoglein 1 gamma)
- E2f4 (E2F transcription factor 4)
- Ei24 (etoposide induced 2.4 mRNA)
- Eif2ak4 (eukaryotic translation initiation factor 2 alpha kinase 4)
- Eif2s1 (eukaryotic translation initiation factor 2, subunit 1 alpha)
- Ep300 (E1A binding protein p300)
- Ercc1 (excision repair cross-complementing rodent repair deficiency, complementation group 1)
- Ercc4 (excision repair cross-complementing rodent repair deficiency, complementation group 4)
- Fbxw7 (F-box and WD-40 domain protein 7)
- Gnat1 (G protein subunit alpha transducin 1)
- Gnat2 (G protein subunit alpha transducin 2)
- Gnb3 (guanine nucleotide binding protein (G protein), beta 3)
- Gnb5 (guanine nucleotide binding protein (G protein), beta 5)
- Gpr52 (G protein-coupled receptor 52)
- Gpr88 (G-protein coupled receptor 88)
- Grk1 (G protein-coupled receptor kinase 1)
- Gucy2e (guanylate cyclase 2e)
- H2ac25 (H2A clustered histone 25)
- Hyal1 (hyaluronoglucosaminidase 1)
- Hyal2 (hyaluronoglucosaminidase 2)
- Hyal3 (hyaluronoglucosaminidase 3)
- Ino80 (INO80 complex subunit)
- Kdm1a (lysine (K)-specific demethylase 1A)
- Map2k3 (mitogen-activated protein kinase kinase 3)
- Map2k6 (mitogen-activated protein kinase kinase 6)
- Map3k20 (mitogen-activated protein kinase kinase kinase 20)
- Mapk11 (mitogen-activated protein kinase 11)
- Mapk13 (mitogen-activated protein kinase 13)
- Mapk14 (mitogen-activated protein kinase 14)
- Mapk9 (mitogen-activated protein kinase 9)
- Mc1r (melanocortin 1 receptor)
- Mdm2 (MDM2 proto-oncogene)
- Mettl3 (methyltransferase 3, N6-adenosine-methyltransferase complex catalytic subunit)
- Mfap4 (microfibrillar-associated protein 4)
- Mme (membrane metallo endopeptidase)
- Mmp1b (matrix metallopeptidase 1b (interstitial collagenase))
- Mmp2 (matrix metallopeptidase 2)
- Mmp3 (matrix metallopeptidase 3)
- Mmp9 (matrix metallopeptidase 9)
- N4bp1 (NEDD4 binding protein 1)
- Nedd4 (neural precursor cell expressed, developmentally down-regulated 4)
- Nfatc4 (nuclear factor of activated T cells, cytoplasmic, calcineurin dependent 4)
- Nlrp1a (NLR family, pyrin domain containing 1A)
- Nlrp1b (NLR family, pyrin domain containing 1B)
- Noc2l (NOC2 like nucleolar associated transcriptional repressor)
- Npm1 (nucleophosmin 1)
- Nscme3l (NSE3 homolog, SMC5-SMC6 complex component like)
- Nsmce3 (NSE3 homolog, SMC5-SMC6 complex component)
- Opn1mw (opsin 1 (cone pigments), medium-wave-sensitive (color blindness, deutan))
- Opn1sw (opsin 1 (cone pigments), short-wave-sensitive (color blindness, tritan))
- Opn3 (opsin 3)
- Opn4 (opsin 4 (melanopsin))
- Opn5 (opsin 5)
- Parp1 (poly (ADP-ribose) polymerase family, member 1)
- Pbk (PDZ binding kinase)
- Pcna (proliferating cell nuclear antigen)
- Pcp2 (Purkinje cell protein 2 (L7))
- Pde6c (phosphodiesterase 6C, cGMP specific, cone, alpha prime)
- Pierce1 (piercer of microtubule wall 1)
- Pik3r1 (phosphoinositide-3-kinase regulatory subunit 1)
- Pold1 (polymerase (DNA directed), delta 1, catalytic subunit)
- Pold3 (polymerase (DNA-directed), delta 3, accessory subunit)
- Polh (polymerase (DNA directed), eta (RAD 30 related))
- Poli (polymerase (DNA directed), iota)
- Polk (polymerase (DNA directed), kappa)
- Ppid (peptidylprolyl isomerase D (cyclophilin D))
- Prkcd (protein kinase C, delta)
- Ptprk (protein tyrosine phosphatase receptor type K)
- Rbl2 (RB transcriptional corepressor like 2)
- Rbx1 (ring-box 1)
- Rgr (retinal G protein coupled receptor)
- Rgs9 (regulator of G-protein signaling 9)
- Rhbdd1 (rhomboid domain containing 1)
- Rhno1 (RAD9-HUS1-RAD1 interacting nuclear orphan 1)
- Rho (rhodopsin)
- Rnf168 (ring finger protein 168)
- Rp1 (retinitis pigmentosa 1 (human))
- Rpgr (retinitis pigmentosa GTPase regulator)
- Rrh (retinal pigment epithelium derived rhodopsin homolog)
- Ruvbl2 (RuvB-like AAA ATPase 2)
- Sde2 (SDE2 telomere maintenance homolog (S. pombe))
- Sirt1 (sirtuin 1)
- Slc24a2 (solute carrier family 24 (sodium/potassium/calcium exchanger), member 2)
- Slc24a4 (solute carrier family 24 (sodium/potassium/calcium exchanger), member 4)
- Smpd1 (sphingomyelin phosphodiesterase 1, acid lysosomal)
- Stk11 (serine/threonine kinase 11)
- Timp1 (tissue inhibitor of metalloproteinase 1)
- Tmem161a (transmembrane protein 161A)
- Trex1 (three prime repair exonuclease 1)
- Triap1 (TP53 regulated inhibitor of apoptosis 1)
- Trp53 (transformation related protein 53)
- Trp53inp1 (transformation related protein 53 inducible nuclear protein 1)
- Trpm1 (transient receptor potential cation channel, subfamily M, member 1)
- Usp28 (ubiquitin specific peptidase 28)
- Xpa (xeroderma pigmentosum, complementation group A)
- Xpc (xeroderma pigmentosum, complementation group C)
- Yy1 (YY1 transcription factor)
- Zbtb1 (zinc finger and BTB domain containing 1)
